BEH4 (AT1G78700) (part 1 of 2)
Arabidopsis thaliana, AGRIS AtRegNet

DAP-seq targets, PMID 27203113 (4361):
NET1C, AT1G48820, AT4G15960, AT1G31050, PSD, AT1G80540, AT3G62240, PIN6, DOF2, AT1G68360, FMO GS-OX3, AT1G62270, AT3G11580, AT1G73480, NST1, MYB2, AT3G13480, AT1G67792, AT4G32272, CEL3, AT1G45063, AT4G30040, AT5G24600, YSL5, AGL26,
GA3OX2, HB4, AT4G24100, AT2G45360, NCED2, AT1G75590, EXPB1, ST4B, JAR1, AT3G33058, AT3G44704, PEN1, AT4G14270, AT3G59765, AT5G13240, TRM22, AT5G13760, TPPI, SDN2, SPD1, TRFL6, AT3G03670, CID5, AT2G46380, AT4G13210,
IBH1, AT2G20350, AT5G14880, AT1G21590, AT1G24480, XK-1, RANGAP1, MIR417, AGF1, AT3G16010, PTAC17, AT2G44420, CLPB4, AT1G78860, AT1G07128, AT1G57600, AT5G52980, ERF-1, AT5G35870, SRS7, ZFN2, AT3G15640, GSTL3, ckl12, AT5G20670,
IDH-IV, SRS6, emb2410, WIP5, NTMC2T6.1, TT4, AT2G36410, CLE5, PGSIP4, AT2G33650, ftsh3, AT4G39240, CYP86A2, AT5G41420, AT1G13990, AT2G37880, AT5G46871, BPEp, AT4G17975, AT1G70640, AT1G76870, KUP7, ABI4, AT4G25150, AT3G12340,
IAA7, AT5G11460, NAC032, AT1G23040, AT1G53180, AT5G67460, AT1G27200, COR27, YSL7, AT2G01410, AT1G77280, LEA4-5, DYL1, AT3G03070, BRU6, AAE7, AT3G49440, AT2G25770, AT1G71530, CIP7, AT1G42580, DWF4, AT2G26160, CIPK15, AT1G01500,
AT3G44716, AT1G11470, AT3G25700, AT3G05130, PIP5K2, AT3G52440, AT3G56220, TBL42, AT1G73885, BRG2, ERS, HSFB4, PUP4, AT4G33970, AT5G15570, LSF1, AT3G58060, AT2G44390, AT3G15940, AT5G20890, RNEE/G, AT5G28560, AT1G18360, AT1G69480, CRA1,
AT3G15120, TAS3b, AT2G42560, SWN, GPX5, CH1, CYP94B3, GH9B18, AT3G58640, AT2G36970, EXO70H5, AT4G40000, UGT73B4, AT3G10260, GBF1, AT1G23120, AT5G61990, AT2G04680, ROH1, DAR6, P4H2, AT2G36280, AT4G02480, AT3G63233, AT5G49690,
GulLO5, MYB27, PRP40C, YAB3, AT2G43120, TIFY8, AT5G66080, MAP70-2, AT1G36185, AT3G60520, AT1G15590, AT3G09375, AT3G28010, AT4G15450, MIRO1, AT5G35530, CRT1a, NAC103, SMT2, ABCC7, SIP4, AT4G30180, CHIA, AT4G18440, IRX15,
SIB1, AT4G30250, GTE2, AT2G46640, PI4K GAMMA 1, AT3G49307, SHH1, AT5G14370, AT5G46417, AT2G16586, PWD, MYB32, AT5G37790, AT1G77885, bZIP3, GCN2, AT5G43870, ACYB-2, BIO1, AT3G12180, AT1G69910, AT5G48550, AT3G07340, UBC16, BGAL1,
AT3G29190, RLP26, AT5G48775, BAM5, CYP90D1, AT1G52750, AT3G22540, AT5G18610, AT1G29120, IAA2, AT1G51210, AT3G02480, AT2G45135, MYB10, AT5G55135, AT1G64618, AT4G35150, AT2G32430, FAF4, NAC001, AT4G06635, AT5G04090, AT1G62030, AT1G72820, AT1G77060,
ARF6, TZP, PDIL1-3, CLE43, AT1G30340, ECP63, AT5G05190, LAS, AT4G02580, AT5G67410, RALFL34, AT5G07020, AT2G14800, AT4G08949, AT2G12680, AT4G11910, AT5G16140, AT1G52800, AT4G12270, AT1G60480, AT3G62097, APS1, IAA1, LCR19, AT1G14970,
BAM7, AT4G20320, AT1G55100, UNE1, PSY1, AT1G04970, MCT2, AT3G55240, AT1G36070, ABCB6, CYP705A4, DML2, GCP4, FD4, AT3G19500, AT5G01849, AT5G18460, AT3G27095, AT1G49610, AT3G27360, CNI1, SBPASE, TPR7, AT3G58550, AT2G03000,
XTH28, ARR3, AT5G03610, SWEET16, AT3G02390, AT3G17250, AT3G27270, MYB77, UMAMIT13, AT1G76994, AT4G10510, YLS5, CYP78A8, AAPT1, AT4G17440, AT1G35560, CYT1, AT4G30350, WRKY14, AT1G66553, AT5G01734, AT5G11090, CMPG2, AT1G27671, AT3G60730,
BAG3, AT5G15265, AT4G29970, AT5G35860, MIR393b, AT3G58450, AT3G19390, AT5G41612, AT5G44568, AT4G22980, PSRP6, AT4G39952, LCR60, AT2G18220, MIPS2, AT5G47130, AT1G32410, GATL7, AT1G70820, AT5G19315, AT4G35670, RSH3, LCR44, AT5G16170, MSRB9,
AT4G37850, AT5G12090, AT1G72175, MIR319b, AT4G17453, AT4G25790, CO, GGT1, AT5G16860, AT5G59760, AT3G54130, PLS, AT4G18690, AT4G00905, AT4G10780, AT5G02220, AT1G15770, AT5G66053, AGP4, AT4G37895, AT1G52770, AT2G47350, NAP1;4, AT3G30170, AT5G14710,
AT3G17520, CSLG2, MENG, AT5G55855, AT5G64710, AT3G27025, AT4G11170, AT5G57700, AT1G14950, AT1G32970, AT3G14340, AT3G12390, KCO2, MEF29, AT4G33467, AT3G10020, AT1G23052, WEB1, AT5G25754, AT2G43140, AT4G23840, AT5G18180, AT5G53486, AT5G42290, SHM3,
SIR, HAC1, AT4G32440, GPAT6, ARR9, AT4G35110, AT3G25610, PIL2, AT5G24830, AT2G09820, AT2G18980, KAN2, AT5G28620, AT1G53163, HB-12, CKX7, AT1G70550, NAS4, AT1G69100, AT1G01130, AT1G72490, AT5G40750, AT1G51540, AT2G05950, AT1G77682,
AT1G62950, AT5G18250, ATR2, AT3G61400, AT5G64640, AT5G06560, AT4G28290, AT3G11673, LPP3, AT1G29785, ADC2, AT1G22320, CSLG1, AT5G61530, AT1G26976, DOF1, AT5G40320, NF-YA2, AT3G48195, GAT1_2.1, AT5G52680, RAD23A, BS1, AT5G61360, AT3G61185,
DTA2, sks13, AT1G77700, LCR80, AT2G14840, FLR1, AT3G27825, ZIP5, AT1G23710, HKL3, HDA08, AT2G47210, AT5G41330, AT5G17165, AT2G43480, AT2G22805, AT5G18450, AT1G70880, AT3G50030, RKF3, AT3G20015, UBP23, AT3G11415, MSRB1, AT4G17560,
ADT4, ALB3, AT4G02180, AT4G12432, AT1G74088, AT3G05510, AT3G28650, CLE12, AT2G32415, AT3G04600, AT1G03030, AT2G24700, AT1G32650, AT5G22160, AT1G56210, AT1G30720, IDD11, AT2G01610, ANNAT3, AT3G24929, GH9C2, AT3G49030, HB6, AT1G67570, JAZ7,
GLT1, VIM5, AT5G46640, AT3G24030, VTI1B, AT4G03437, AT2G35820, AT5G09620, AT2G30940, TT10, MUR3, ABCG22, AT1G20823, AT1G48990, WAG1, AT4G13790, AT1G30180, PP2-B14, AT5G53590, AT4G22120, AT1G28680, ATCES1, WOX4, LHCB4.3, EDA12,
GSL1, NF-YB3, PID, RLP43, AT2G46140, AT3G06390, AT5G08570, AT2G05910, AT2G41710, AT4G17585, AT5G65340, GLP7, AT3G23570, AT3G27809, AT1G33450, AT1G65690, RRC1, CYP715A1, SEX1, ELO3, PSAE-1, AT1G31270, AT2G43795, AT5G47730, AT5G45630,
AT5G01075, AT2G37480, AT1G75140, AT3G05440, AST91, TCP2, AT2G25964, PSKR2, AT2G14870, AT1G14430, scpl47, AT5G03590, AT3G11620, AT5G43770, AT1G03990, AT1G06135, RABA5E, XIA, TPPD, AT2G44798, PIP3, AT5G04120, AT3G25430, SUFE2, RAP2.6,
ABCF1, AT4G26820, STE14A, LCR58, AT5G05180, AT5G19100, NAC2, VSR1, MYB19, TPPF, CCR2, AT1G68440, AT5G04980, AT1G56150, AT5G03490, AT3G11405, MPK5, ALY1, AGP10, AT4G07945, MIR167c, AT2G28490, AT4G00530, CHR1, ASG2,
AT3G07350, AT1G48360, KAB1, PAP25, AT2G43390, AT2G41890, NAS2, AT4G39040, AT3G24927, MYC2, AT1G67280, AT4G15140, AT4G08151, AT1G33970, PSK5, WAG2, COR15B, AT4G07666, AT4G24710, TAA1, CCD7, AT4G32480, AT2G35840, ABCD1, ATMDAR2,
AT4G38030, AT5G60000, GBF2, AT5G66985, CYP78A9, A/N-InvC, AT1G64270, NUDX25, AT1G15680, AT5G52390, AT5G47530, CYP96A15, AT5G14140, AT5G56790, AT3G15650, AT5G05350, AT4G39404, iqd21, WRKY40, AT2G45434, HXK1, AT3G02100, AT1G30260, CSN5A, AT1G73920,
AT4G21910, TUA2, AT3G61420, AT1G75900, MES5, AT3G26550, AT4G24840, AGP9, AT1G31030, RTFL6, CXE17, AT5G53588, AT1G68810, AT1G51400, LHCB6, AT1G27700, AT2G38970, AT5G55840, NAC3, AT5G62770, AT1G23240, SMO2-2, AT2G03505, AT2G41270, AT1G05870,
AT4G00700, PRA8, AT4G25930, SAG13, AT3G11590, AT1G71280, AT4G17720, AT2G32470, AT5G37490, ENGase85A, AT2G41160, SETH3, ATG8G, AT3G26130, SRF4, AT2G45300, ABCB22, AT5G61510, AT2G47150, MYBR1, SOB3, AT4G16442, AT3G60540, ERD9, AT3G18060,
AT2G45315, GAE3, AT1G36060, AT1G52990, AT5G40250, TS1, HL, LEJ2, AT1G78990, LBD4, AT5G55560, AT4G38350, AT3G19000, AT1G05310, MKK8, FER4, AT3G47490, MPPBETA, AT4G19820, RAB28, ALA2, AT4G32290, PBRP, KUP6, PERK10,
KINESIN-12B, TPS2, AT1G19930, AT5G07310, UBP14, AT4G18810, AT5G14700, SIG4, AT4G31080, ATRER1A, AT2G09800, AGL89, AT2G45810, AT5G25757, AT4G16400, AT3G11530, MEE34, PEX11B, LPPgamma, AT3G28412, AT2G34820, CBL1, AT3G25950, AT3G56370, MSH7,
AT1G43777, AT5G01380, AT1G66180, MES1, AT1G23390, AT5G03140, AT5G57181, AT1G15330, AT3G44326, PIP5K3, AT5G01260, AT3G62820, AT1G02540, AT4G22870, KNAT3, KEA4, AT1G07080, AT1G80800, AT1G47610, ARA-2, AT1G49460, ABCC5, AT2G20690, BEH2, AT2G43255,
AT5G10278, AT4G37250, FUM2, AT3G01202, AT5G47420, AT3G17740, AT1G04660, AT2G38870, PIP2E, AT5G53270, AT3G55430, AT5G40590, AT3G19690, UBC10, AT2G18570, AT1G60060, LP1, LPR2, AT3G30814, REM1, AT1G05060, AT4G30825, AT3G22870, AT2G33000, GATA10,
UBP22, GolS10, AT5G64250, GPAT5, ERF9, AT1G58280, bZIP2, LACS2, AT3G18215, AT3G30410, AT1G06620, GA3OX3, AT5G44255, AT1G65920, PAI2, KCS1, AT3G19274, DIN11, AT2G46780, AT5G18470, BLH4, APEM9, AT5G47900, AT2G33705, WRKY43,
CLS, MPK9, IDL3, AT5G11680, AT1G27990, AT1G62863, CRR2, AT1G67020, AT3G07030, AT2G05790, AT3G59440, RD20, AT4G09120, SAMDC, AT5G19120, NMD3, AT3G13340, AT2G46360, AT3G14880, AT1G09665, EDA8, PMH1, TRFL5, DWF5, AT1G68470,
AT2G17080, AT4G14020, LCR61, AT4G16660, AT1G46554, PP2-A15, BR6OX2, AT3G55910, CYP84A4, GLK2, AT5G63500, AT5G13181, NCED5, CYP705A28, AT3G14870, TET2, COBL10, HAT22, AT1G16220, AT3G29310, LSH6, HLS1, AT1G28390, AFP2, AT1G75620,
CYP94B2, AT4G00840, AT4G17780, AT3G57880, CHX20, AT5G28262, LYM2, AT4G12290, AT1G11930, AT5G62910, LCR16, AT1G62370, AT1G21060, WRKY48, MEE59, PGK1, AT1G17600, AT2G19180, CYP83A1, AT1G61400, NAGK, PGSIP8, AtMT4b, AT4G22785, CHX17,
CSLD4, AT2G21130, PIF7, AT3G58510, AT3G61198, AT1G53540, OCT2, AT5G49870, AT2G34990, AT3G06780, BBX30, AT1G80620, AT2G34540, JAZ6, NAC076, AT1G65875, ANNAT4, AT5G10420, GTA2, AT1G36510, AT1G79470, GUN5, CYB-1, AT2G16760, BZIP60,
AT5G42440, AT2G02620, AT5G51930, EDL1, EDM2, GCL1, AT1G22490, G3Pp4, FAR4, VCS, AT1G27090, ABS2, AT1G26220, AT1G52942, TOE2, AT3G12900, AT5G06540, LACS4, AT3G12502, AT1G14240, AT5G22490, FBW2, AT2G38544, AT3G50337, MGL,
ATI2, AT4G26770, SUT4, AT3G24750, AT5G01390, OEP6, SPL, CYP78A6, AT2G38350, SDH2-1, MP, AT1G72540, AT1G26799, AN, NAC099, RABG3d, NCRK, AT2G03540, SCPL7, AT3G24390, AT5G50760, SWEET12, AT5G07790, NdhU, NDPK2,
AT1G66220, AT3G60090, XTH24, BBX12, AT1G18382, AT5G41380, MYB113, AT1G78170, AT1G42045, AT1G35830, MYB36, AIRP2, AT4G39110, NAC095, AHG1, IPMI2, AT2G45600, AT3G47070, GBF3, AT2G47670, AT5G02811, ST2A, MIR396b, AIR12, AOC3,
AT2G34186, AT2G37800, E1 ALPHA, TRM25, EXPB2, AT2G28780, AT1G66450, AT5G10920, AT3G61930, AtLEA4-1, ARAD1, PSBO2, AT5G50100, ZW2, AT3G32040, QUA3, AT3G59650, AT5G60190, NLM1, AT1G15165, AT3G56810, CDF3, WRKY27, AT3G50380, AT3G61690,
AT1G18900, AT2G05753, AT1G44180, OBP3, AT3G05670, AT2G12160, PRXR1, SDG40, TIM17-3, AT2G46930, AT1G55365, AT3G52790, AT3G48070, AGL99, IPT5, AT4G16155, AT5G50150, TET14, AT3G53600, AT4G17920, AT1G18120, BIM2, AT4G25090, AT5G18590, AT1G70782,
YUC8, WIN1, AT1G56620, AT2G01480, AT1G77932, MMP, LBD20, AT2G03630, FUS3, ARF19, LHCA4, AT1G63340, AT3G13190, CNX3, AT1G14390, PUB9, ATAF1, LFR, ERF4, AQI, AT2G36885, AT5G02580, RLP29, AT2G29070, AT2G05150,
MYB114, EIF4G, AT5G03858, PGM3, AT1G77093, AT2G05030, AT3G49630, GolS2, AT1G49990, AT2G17360, GATA12, WRI1, AT1G16850, AT4G27120, XYL1, AT5G65305, SLK1, AT3G13880, AT1G77680, S6K2, AT4G01865, AT3G28940, AT4G24060, AT2G02870, BEH3,
DFL1, NS1, AT4G22620, AT4G14980, CSLD5, AT1G43660, AT4G11540, AT4G34540, FTSH8, sks12, AT3G62528, AT2G44430, CYP707A3, AT3G05220, PAKRP1, AT2G41225, AT3G04920, AT3G07690, AT5G59960, AT5G20970, AMT1;2, AT5G05480, UGT84A1, AT2G31390, UGT85A1,
ATOEP16-2, XTH7, PIL5, MIR2111a, RSZ21, AOX1A, AT5G65900, HTA7, AT5G41835, AT1G49450, ABCC14, KLCR2, ARF16, AT2G28790, LCR5, AT1G72100, AT5G49435, AT5G61345, AT1G23770, AT1G02660, AT5G07315, AT4G16540, YUC6, ABCG2, AT1G33590,
SKP2B, AT5G58660, NTT, AT2G43340, AT5G06980, AT2G07180, AT5G53910, AT3G63320, AT2G13469, AT5G16800, AT1G26750, AT5G35760, CYP81F4, EXPA8, AT4G34930, LPR1, FAB1A, STZ, MIR319c, CESA1, LFY, AT1G29660, CESA4, AT1G19660, DAA1,
AT2G15012, LBD38, AT5G10190, AT3G32387, BZIP61, AT5G47290, AT4G16490, MBD9, GALS3, GLP5, AT3G09930, ATL5, AT1G43310, NF-YB13, AT4G36530, AT1G71870, WRKY7, AT1G03520, AT2G40120, AT4G01280, RIN4, ABI5, GolS1, AT1G74780, PUB18,
RALF23, MYB55, AT3G25716, AT4G36050, AT1G75460, AT1G33110, AT3G04650, FEI2, AT3G17100, AT5G45605, PP2CA, PHI-1, AT1G04560, AT1G50020, AT5G16280, AT5G54530, AT5G47830, DET2, UVH1, AT5G55180, AT3G03280, AT5G56380, AT1G61150, AT5G53220, NCED6,
AT2G16980, AT4G20730, AT1G19490, PEPR2, AT3G48515, AT1G80040, KCS10, EMB3135, AT2G14878, AT3G62380, VND7, AT1G61795, ABIL1, AT3G54804, AT5G26680, AT1G10380, AT4G18950, MIR858a, AT1G73875, GLU2, AT2G37780, GRF8, bZIP19, RLP38, AT5G55380,
PMEPCRF, GGP1, AT4G18920, GH9C1, KCS5, AT5G13260, AT3G32047, AT4G24805, AT5G39530, AT3G53690, LGT8, AT2G22510, RALFL2, SPL7, AT4G18680, AT4G20220, AT3G01060, DMR6, AT1G55265, AT5G17950, AT2G36950, AT5G33382, KAT1, AT5G44310, ACS2,
AT3G16350, AT1G75810, UGT85A7, AT2G17500, AT4G33980, AT4G30830, SEC, ZF1, AT1G29980, AT3G21660, PIMT2, AT2G42290, GAMT1, AT3G32383, AT5G28672, AT4G12980, MO1, GulLO6, AT3G14490, AT1G20990, NSI, AFP3, ICK1, RHA1, RALFL33,
AT4G39680, AT5G60940, TPPG, LHCB3, AT4G20080, RGL1, AT2G36650, BBX13, AT3G45840, AT1G71080, AT1G79770, AT1G73850, SOS1, CLT1, AT3G51450, AGL38, AT1G62510, AT5G17350, FAD3, AT3G55570, AT4G32080, AT2G42150, RXW8, AT1G02990, AT3G17680,
AT3G03890, AT3G01260, XTH9, AT5G53010, HHP2, RPD1, AT5G66590, AT3G18360, AT5G47225, AT3G09550, BHLH101, AHL22, CYTC-2, MSH3, AT4G12450, AT3G47940, AK-HSDH I, AT4G27415, PRA1.G2, AT1G27461, GLR2.5, HMT3, AT2G06840, BEH4, HDG4,
FER2, AT2G29670, AT1G15290, ABCF2, ftsh7, SHOT1, AT3G61900, AT2G46420, CYCD3;3, AGL36, AT5G22730, AT5G13400, AT4G26910, AT5G02970, AT5G44417, AT1G12570, AT2G21510, AT2G38610, BSK3, CID9, AT4G32020, AT1G14780, AT4G19925, AT1G67590, AT3G50850,
AT4G17670, AT5G18430, ORTHL, ISA3, ATK1, AT1G47970, AT3G22070, NFU1, AT2G22600, AT5G50120, PHYB, AT1G77500, AT3G07320, UGT78D3, BBX9, AT2G31010, AT3G17110, AT5G10070, AT3G60340, ABCC12, PUCHI, AT1G31380, AT3G14240, RKP, AT1G62305,
AT1G61660, PFL, AT5G05790, AT3G57890, AT5G23170, NAC014, CAX3, AT1G34020, AT1G71370, AT5G14810, LSH10, AT5G05250, LCR31, AT1G21330, AT3G48230, RAD5, AT4G01925, AT2G38240, AT4G27270, SIZ1, AT3G57680, PRK6, AT1G21000, AT1G75060, AT3G52470,
AT3G30885, AT4G23420, AT5G38960, RPL23AA, AT1G48200, AT2G32020, AT1G32690, AT1G30150, CSN6A, AT3G12012, MRL1, AT1G35270, AT1G06923, bHLH11, AT1G32710, AT5G11420, AT5G65925, SULTR3;1, YUC2, AT2G03700, AT4G12840, AT1G11320, AT3G56360, AT3G49796, AT4G03090,
HCF136, AT4G01870, MRPL11, HB25, AT2G22460, AT2G30630, AT3G52030, CDL1, AT1G12423, MYB116, AT2G22790, CKX3, NKS1, DAW1, AT1G07440, AT3G50800, AT3G56680, PSBR, WRKY35, AT1G15320, ATCSLA09, AT3G01760, VPS26A, CAC3, AT3G26990,
OFP6, AT2G19410, SNRK2.3, GPAT7, AT2G23110, KDTA, PRORP2, AT5G49280, AT1G09750, AT4G22560, AT3G18570, AT1G05835, AT4G30450, AT4G16500, AT1G75510, AT5G08695, AT5G37740, RGXT3, AT4G13840, AT1G63810, AT5G65207, MYB73, AT3G10720, AT4G03130, AT5G24230,
AT2G18110, NUDT18, AT1G20875, AT5G62260, AT2G24240, AT5G37900, AT5G44540, AT3G26490, AT1G04000, AT3G42724, AT5G65370, AT1G73660, iqd32, bHLH38, AT4G14096, HVA22B, AT3G09595, CYP82F1, AT2G34510, AT3G09750, UGT85A2, AT3G21210, AT5G61660, ANTR2, NOL,
AT1G53100, NF-YB2, PHOT1, AT2G39240, AT1G55175, TCP15, AT3G09690, AT2G34150, MT2A, AT5G36200, AT1G07280, AT1G49310, AT5G21070, AT3G09590, GTL1, OLEO1, AT4G33070, AT4G24652, CRT1b, MBD7, AT5G42960, FC2, TAF6B, AT1G67010, AT2G41810,
CSLG3, AT5G19970, AT1G20170, AT3G03845, AT5G41900, AT5G61800, AT4G04200, AT1G22800, FZL, AT1G07850, AT2G33360, AT3G08630, PHV, AT1G23750, UGT85A3, AT3G45230, AT5G17725, AT4G39986, AT5G63350, AT5G10770, AT4G20310, ABCA7, EB1B, AT4G16970, AT5G01300,
AT4G17800, GSTF3, AT2G42950, AT1G72200, AT1G74510, TBL41, AT3G18779, Lhca6, AT5G04970, SCPL49, AT3G50751, AT2G37810, AT2G40050, AT5G19150, AT5G21970, APTX, AT3G09915, AT5G51670, AT2G02835, AT4G22820, OFP1, AT2G04110, AT1G75170, BMY3, AT5G24155,
AT1G07500, LRP1, AT5G40800, HB-2, UVR8, XDH1, FLC, AT1G64460, PDV1, AT5G04000, NP3, BRG3, AT5G12043, MCA1, AT1G09260, GRXS13, WOL, AT3G02370, AT3G12860, AT3G02400, AT5G52530, ESC, AT2G30560, EDL3, AT1G60200,
XTH17, AT3G01570, AT1G18950, AT3G13180, AT1G73170, AT3G09000, AT2G27090, AT5G45460, AT5G24760, AT3G44610, AT1G47565, AT5G22470, AT3G08570, HBT, AT5G63168, SUVR4, TLP-3, CNGC4, AT5G44060, LBD13, PMEPCRA, BKI1, AT4G25692, AT4G34880, AT4G23432,
AT3G15520, AT1G19110, MEE62, AT5G25415, AT1G19310, AT3G48900, AT3G18620, BAM1, AT3G58520, AT5G50220, AT1G09500, LSU3, AT4G10070, AT1G59950, AT1G56500, PEX22, AT2G27310, BON3, AT5G57391, XRCC2, AT3G05260, AT1G49570, AT5G40620, AT1G67420, AT5G03890,
EXO70G1, CYP96A2, AT2G25890, AT2G14190, SDH2-3, SLD2, AT3G48510, AT5G49120, AT1G77780, AT3G14890, ABR1, WAT1, AT5G41140, LigB, NAS1, AT3G21100, AT2G27340, AT2G08986, MYB12, DDL, ATL9, LOG7, AT3G56275, GRP2B, PHR1,
AT5G37070, LTP4, AT1G72250, TBL2, NDA2, AT5G43260, TIR1, AT3G49070, RA-5, WRKY51, TCX2, AT4G39560, AT1G57710, AT5G43140, AT1G49032, AT5G28730, AT3G50895, AT5G10110, EPF2, AT5G22620, AT2G42750, LSH9, AT3G28320, IAMT1, AT4G32860,
AT4G23910, IBR5, CUC2, AT3G18510, AT1G72210, AT1G12320, AT5G42740, PAB1, AT2G21780, AT5G20860, AT1G02210, AT2G30930, AT3G14330, LON3, WES1, AT5G28469, AT2G17940, FAF1, CYP94B1, PR-1-LIKE, RALFL21, AT1G77250, FAP1, LBD31, AT2G21040,
HAM2, MAN1, ATL2, AT5G19740, NUDX19, ABCB21, AT5G08680, LCR71, AT4G12423, GLYI7, AT2G38090, AT4G21437, RPS9, GAD4, AT3G43654, AT5G01881, AMT1;4, PME61, AT5G37340, AT1G80250, AT5G42635, AT5G14840, PAO3, SBP2, AT2G18162,
PRN, RSZ22a, AT3G11460, EXPB3, BCAT-2, UCN, AT3G54150, GLP10, AT1G35290, AT1G64500, AT1G67856, AT3G05390, SULTR3;2, AT5G58930, AT5G15950, AT4G18820, EMB3126, AT5G47050, AT2G29660, GDPD3, AT3G27250, AT1G47530, AT3G05950, AT3G11930, CRF6,
AT4G19730, AT5G37175, RPN10, MTM1, ITPK1, AT3G06470, P5CS1, IRX14, YUC10, ATMAK3, AT1G05520, AT5G16460, NRT1.7, CPK22, AT2G32030, AT5G57790, AT5G39570, ACR12, AT5G47800, AT2G22530, AT1G04360, ZFP5, AT1G66475, AT1G23340, AT4G18250,
LACS8, CBL9, MAPKKK17, LOX1, MIR164b, URE, AT4G03200, AT1G32760, AT5G05965, AT5G18920, AT5G49138, GA3OX1, AT5G16410, INT1, AT2G26200, PHS1, BBX27, AT3G26440, ORA59, AT1G27640, NIA1, MYB34, HOG1, ATG12A, AT5G56100,
MIR164c, AT1G60590, AIG1, AT5G10760, POP1, AT5G43100, UGT85A5, AT1G15600, MYB70, AT2G11530, AT5G20560, PAR1, AT2G22335, AT4G40070, GA2OX5, AT1G21440, AT1G09520, UMAMIT23, AT5G49560, AT3G11770, AT1G22060, AT3G14172, AT5G23650, PBP1, HEMD,
AT3G11320, AT2G17740, AT5G55125, AT1G24060, AT5G41120, CLPB3, AT2G15020, AT4G33080, AT4G35240, AT3G42837, AT5G05600, AT3G23040, AT1G12160, AT3G43710, PDLP4, AT2G16367, RLP32, AT5G23100, AT5G45280, EIF3G1, SDR5, AT2G13542, AT2G41312, AT5G22890, RIF10,
AT3G45530, AT2G46493, NIK2, RHA3B, bHLH093, AT3G56210, AT5G41450, AT4G16770, BETA-TIP, PIP1B, Rap2.6L, SDE3, WRKY23, Hrd1B, P58IPK, AT4G01090, DES-1-LIKE, AT1G60460, AT3G09480, AT1G65110, IDD7, EMB3113, NUC, AT1G14345, AT1G54950,
CYP714A2, AT1G10890, AT1G71480, AT1G59630, AT3G21470, WRKY8, AT1G79070, AT1G19000, ARLA1C, AT1G22600, AT3G43270, AT2G31005, AT5G23250, AT5G15430, AT1G58320, PCK1, PLMT, MGP, SAL1, AT3G45450, CGR3, AT1G22910, AT3G14060, MAN7, AT4G11876,
AT3G18120, AT5G06990, AT5G20190, AT1G76620, PP2-A11, AT4G28930, USPL1, APX3, AT2G28270, NPX1, AT3G09060, AT5G35580, AT1G35516, AT1G48800, PUM22, AT3G59020, AT1G06830, AT3G30380, TRE1, RTFL19, AT3G51990, AT1G28020, AT1G06540, AT5G24710, AT3G50350,
AT4G15955, AT3G56410, GPRI1, AT3G57830, AT5G60270, KEA2, AT2G22890, AT3G12320, NAC048, AT5G16200, GAUT3, AT3G03610, PP2A-2, AT2G17680, AT5G01250, AT5G65920, AT3G47543, DIM1B, AT3G30405, AT2G42920, RLP11, AT1G11970, AT5G40790, BOA, ALE1,
SS1, CP12-1, CIPK18, MIR824, CYP78A10, HB24, AT1G67750, AT1G13820, AT1G05510, AT3G54760, ARP8, AT1G30820, AT3G18350, NPR4, CAO, AT1G61420, CYSA, AT1G01570, STP2, NF-YC2, AT1G32385, AT1G04425, SAMBA, UGT75B1, LBD10,
AT3G45095, AT1G70270, ROC1, AT5G55893, AT2G22760, AT2G43945, TPPJ, SGR5, ATP-PRT2, ACR8, FMA, COL4, AT4G02660, AT5G16567, BZR1, RLP50, AT3G59940, AT1G75880, AT5G41460, AT1G55440, AT5G50910, APC8, AT5G01320, UNE7, AT5G27925,
AT5G42090, AT3G52302, AT2G46520, MAP65-5, AT2G05786, RABA1i, AT1G53935, RCA, NUDX14, HSD6, AT3G05858, AT3G52980, IAA20, cycp3;1, PKR2, TOC132, RTFL18, AT1G77940, RDM1, AT3G13740, MIR779, AT1G69160, AT3G11690, AT1G04540, ERF8,
AT2G40530, AT4G12160, BOP1, AT1G80831, AT2G03130, GRF9, ALD1, AT2G33160, AT4G02950, AT3G14970, AT3G42725, AT5G51250, AT5G38680, SWEET8, GT72B1, AT1G73860, AT3G61820, AP3, FP3, AT5G01010, AT3G08920, AT5G47380, AT5G08240, CLL2, AT5G10200,
MIF2, AT5G08090, LCD1, AGL67, AT3G29110, AT1G07270, WIP3, GSTU9, AT5G17820, AT5G28400, AT5G17980, LOG6, AT2G38820, AT1G23070, AT2G16490, AT1G62520, ADS1, AT3G47890, AT2G40460, AT3G18870, BBX15, AT5G65170, AT3G44713, AT5G60680, AT5G21050,
AT1G73600, AT3G49810, AT3G53040, AGL62, AT5G48657, AT5G50801, AT1G03180, AT1G24147, PGSIP5, DFR, MIR164a, SIP1, TT12, AT1G17400, AT5G24750, AT3G52055, AT3G60410, AT5G18260, AT1G01310, RABB1a, AT1G33610, AT3G13990, AT5G25550, UVI4-LIKE, TKI1,
AT1G68490, FEZ, AT4G11160, AT5G03995, AT2G31345, AT2G01275, PIP5K9, AT5G54300, AT4G16140, AT3G61680, CBL10, AT3G27473, AIB, AT4G10845, AT4G29415, AT3G01345, KINESIN-13A, RGXT2, CRF1, AT5G51812, AT5G53144, AT5G11140, CAP1, AT5G27730, PDCB4
